Gene list: regulation of cell motility (GO:2000145)
Species: Caenorhabditis elegans
Database: WormEnrichr library GO Biological Process 2018
Set type: genes annotated to a Gene Ontology biological process

Genes (59):
- egl-20 (Protein Wnt)
- egl-17 (uncharacterized protein)
- hst-2 (Heparan sulfate 2-O-sulfotransferase hst-2)
- bar-1 (Beta-catenin/armadillo-related protein 1)
- mig-17 (Metalloprotease mig-17)
- ced-12 (Cell death abnormality protein 12)
- rho-1 (Ras-like GTP-binding protein rhoA)
- cogc-4 (Conserved oligomeric Golgi complex subunit 4)
- cogc-2 (Conserved oligomeric Golgi complex subunit 2)
- mtm-9 (Myotubularin-related protein 9)
- mtm-6 (Phosphatidylinositol-3,5-bisphosphate 3-phosphatase MTMR6;phosphatidylinositol-3,5-bisphosphate 3-phosphatase)
- sor-3 (Sop-2-related protein 3)
- cacn-1 (Splicing factor Cactin)
- cogc-1 (Conserved oligomeric Golgi complex subunit 1)
- ced-10 (Ras-related protein ced-10)
- unc-39 (Homeobox protein unc-39)
- sop-2 (Polycomb protein sop-2;SAM domain-containing protein)
- mig-10 (Abnormal cell migration protein 10)
- mig-23 (Nucleoside-diphosphatase mig-23)
- nhr-67 (Nuclear hormone receptor family member nhr-67)
- cogc-8 (Conserved oligomeric Golgi complex subunit 8)
- unc-40 (Netrin receptor unc-40)
- vab-8 (Kinesin-like protein vab-8)
- mab-20 (Semaphorin-2A)
- ndk-1 (Nucleoside diphosphate kinase)
- lon-2 (LONg)
- mig-14 (Protein wntless homolog)
- unc-6 (Netrin unc-6)
- egl-27 (Egg-laying defective protein 27;GATA-type domain-containing protein)
- ceh-10 (Homeobox protein ceh-10)
- lrp-1 (Low-density lipoprotein receptor-related protein)
- mab-5 (Homeobox protein mab-5)
- spat-3 (E3 ubiquitin-protein ligase RING2 homolog spat-3)
- daf-9 (3-ketosteroid oxygenase;Cytochrome P450)
- hse-5 (D-glucuronyl C5-epimerase)
- egl-43 (Zinc finger protein egl-43)
- cogc-3 (Conserved oligomeric Golgi complex subunit 3;Conserved oligomeric Golgi complex subunit 3 C-terminal domain-containing protein)
- plx-2 (Plexin-2)
- rack-1 (Small ribosomal subunit protein RACK1)
- apr-1 (Adenomatous polyposis coli protein;Adenomatous polyposis coli protein-related protein 1)
- ndc-80 (Kinetochore protein ndc-80)
- plx-1 (Sema domain-containing protein)
- mig-1 (Frizzled-4)
- lin-11 (Protein lin-11)
- mig-15 (Serine/threonine-protein kinase mig-15)
- wip-1 (WH2 domain-containing protein)
- acin-1 (SAP domain-containing protein)
- lin-17 (Frizzled-4)
- itr-1 (Inositol 1,4,5-trisphosphate receptor itr-1)
- pmr-1 (Calcium-transporting ATPase)
- lrp-2 (EGF-like domain-containing protein)
- unc-84 (Nuclear migration and anchoring protein unc-84)
- cfap-20 (Cilia- and flagella-associated protein 20)
- unc-83 (KASH domain-containing protein;Nuclear migration protein unc-83)
- cogc-6 (Conserved oligomeric Golgi complex subunit 6)
- mig-21 (Abnormal cell migration protein 21)
- mig-32 (Polycomb group RING finger protein 3 homolog mig-32)
- crml-1 (CARMIL pleckstrin homology domain-containing protein)
- hda-1 (Histone deacetylase 1)
